Organism: Homo sapiens
Source: Harmonizome dataset NURSA Protein Complexes
Set type: protein complex
Association: protein-protein complex associations by identification of protein in complex recovered using IP-MS
Measurement: protein complex by immuno-precipitation followed by mass spectrometry

Genes (119):
- ACACA (acetyl-CoA carboxylase alpha)
- ACTG1 (actin gamma 1)
- ACTG2 (actin gamma 2, smooth muscle)
- AHNAK (AHNAK nucleoprotein)
- AHSA1 (activator of HSP90 ATPase activity 1)
- AIMP2 (aminoacyl tRNA synthetase complex interacting multifunctional protein 2)
- ANLN (anillin, actin binding protein)
- ATG3 (autophagy related 3)
- ATN1 (atrophin 1)
- C4B (complement C4B (Chido/Rodgers blood group))
- CACYBP (calcyclin binding protein)
- CAD (carbamoyl-phosphate synthetase 2, aspartate transcarbamylase, and dihydroorotase)
- CAPNS1 (calpain small subunit 1)
- CAPRIN1 (cell cycle associated protein 1)
- CCAR2 (cell cycle and apoptosis regulator 2)
- CCT3 (chaperonin containing TCP1 subunit 3)
- CCT4 (chaperonin containing TCP1 subunit 4)
- CCT5 (chaperonin containing TCP1 subunit 5)
- CCT8 (chaperonin containing TCP1 subunit 8)
- CDC42EP4 (CDC42 effector protein 4)
- CKAP5 (cytoskeleton associated protein 5)
- CLASP1 (cytoplasmic linker associated protein 1)
- CLASP2 (cytoplasmic linker associated protein 2)
- CLTC (clathrin heavy chain)
- CNOT1 (CCR4-NOT transcription complex subunit 1)
- CNOT12 (CCR4-NOT transcription complex subunit 12)
- COPA (coat protein complex I subunit alpha)
- CRBN (cereblon)
- DCD (dermcidin)
- DCTN1 (dynactin subunit 1)
- DDB1 (damage specific DNA binding protein 1)
- DDX3Y (DEAD-box helicase 3 Y-linked)
- DDX6 (DEAD-box helicase 6)
- DIAPH1 (diaphanous related formin 1)
- DIAPH2 (diaphanous related formin 2)
- DNM2 (dynamin 2)
- DSP (desmoplakin)
- EEF1A1 (eukaryotic translation elongation factor 1 alpha 1)
- EEF1A2 (eukaryotic translation elongation factor 1 alpha 2)
- EIF4A2 (eukaryotic translation initiation factor 4A2)
- EIF4A3 (eukaryotic translation initiation factor 4A3)
- EPPK1 (epiplakin 1)
- EPRS1 (glutamyl-prolyl-tRNA synthetase 1)
- ESYT1 (extended synaptotagmin 1)
- FASN (fatty acid synthase)
- FHL3 (four and a half LIM domains 3)
- FLNA (filamin A)
- FLYWCH2 (FLYWCH family member 2)
- FMNL1 (formin like 1)
- GCN1 (GCN1 activator of EIF2AK4)
- GFPT2 (glutamine--fructose-6-phosphate transaminase 2)
- GIGYF2 (GRB10 interacting GYF protein 2)
- GOLGA4 (golgin A4)
- GSTM3 (glutathione S-transferase mu 3)
- HNRNPM (heterogeneous nuclear ribonucleoprotein M)
- HSP90AA1 (heat shock protein 90 alpha family class A member 1)
- HSP90AB1 (heat shock protein 90 alpha family class B member 1)
- HSPA1B (heat shock protein family A (Hsp70) member 1B)
- HSPA1L (heat shock protein family A (Hsp70) member 1 like)
- HSPA2 (heat shock protein family A (Hsp70) member 2)
- HSPA5 (heat shock protein family A (Hsp70) member 5)
- HSPA6 (heat shock protein family A (Hsp70) member 6)
- HSPA8 (heat shock protein family A (Hsp70) member 8)
- HSPA9 (heat shock protein family A (Hsp70) member 9)
- HSPB1 (heat shock protein family B (small) member 1)
- IQGAP1 (IQ motif containing GTPase activating protein 1)
- KDM1A (lysine demethylase 1A)
- LARS1 (leucyl-tRNA synthetase 1)
- MATR3 (matrin 3)
- MYH11 (myosin heavy chain 11)
- MYO1E (myosin IE)
- NDE1 (nudE neurodevelopment protein 1)
- NDRG1 (N-myc downstream regulated 1)
- NUP153 (nucleoporin 153)
- PCBP1 (poly(rC) binding protein 1)
- PCBP2 (poly(rC) binding protein 2)
- PCBP3 (poly(rC) binding protein 3)
- PCMTD1 (protein-L-isoaspartate (D-aspartate) O-methyltransferase domain containing 1)
- PFKP (phosphofructokinase, platelet)
- PLEC (plectin)
- PLIN3 (perilipin 3)
- POLDIP3 (DNA polymerase delta interacting protein 3)
- PSMC6 (proteasome 26S subunit, ATPase 6)
- PUM1 (pumilio RNA binding family member 1)
- RBM33 (RNA binding motif protein 33)
- RFC3 (replication factor C subunit 3)
- RLN2 (relaxin 2)
- RPA2 (replication protein A2)
- RPSA (ribosomal protein SA)
- SEC16A (SEC16 homolog A, endoplasmic reticulum export factor)
- SLC16A10 (solute carrier family 16 member 10)
- SLC25A5 (solute carrier family 25 member 5)
- SMC2 (structural maintenance of chromosomes 2)
- SMC4 (structural maintenance of chromosomes 4)
- SOWAHC (sosondowah ankyrin repeat domain family member C)
- SPAG5 (sperm associated antigen 5)
- SQSTM1 (sequestosome 1)
- SRGAP2 (SLIT-ROBO Rho GTPase activating protein 2)
- TBC1D4 (TBC1 domain family member 4)
- TBC1D5 (TBC1 domain family member 5)
- TKT (transketolase)
- TLN1 (talin 1)
- TOPORS (TOP1 binding arginine/serine rich protein, E3 ubiquitin ligase)
- TRIP11 (thyroid hormone receptor interactor 11)
- TUBA1C (tubulin alpha 1c)
- TUBA3E (tubulin alpha 3e)
- TUBB (tubulin beta class I)
- TUBB2A (tubulin beta 2A class IIa)
- TUBB4B (tubulin beta 4B class IVb)
- TUBB6 (tubulin beta 6 class V)
- TUBB7P (tubulin beta 7 pseudogene)
- UBA1 (ubiquitin like modifier activating enzyme 1)
- UBA52 (ubiquitin A-52 residue ribosomal protein fusion product 1)
- UBAP2L (ubiquitin associated protein 2 like)
- UBQLN4 (ubiquilin 4)
- VIM (vimentin)
- WDR5 (WD repeat domain 5)
- WRNIP1 (WRN helicase interacting protein 1)
- XPO1 (exportin 1)

Gene list: BL3347 (ATN1)
